# non-motile cilium membrane

Organism: Mus musculus
Source: Gene Ontology annotations
Aspect: cellular component
Evidence codes: IDA direct assay; IEA electronic annotation; IMP mutant phenotype; ISO sequence orthology; ISS sequence or structural similarity

The portion of the plasma membrane surrounding a non-motile cilium.

Genes annotated directly (9):
- Mc4r (melanocortin 4 receptor): is active in, ISS; IEA; ISO
- Adcy3 (adenylate cyclase 3): is active in, IDA PMID:17924533; IEA; ISO
- Cnga2 (cyclic nucleotide gated channel alpha 2): located in, IDA PMID:16980309; IDA PMID:34186026; ISO
- Smo (smoothened, frizzled class receptor): is active in, IDA PMID:17641202; IDA PMID:22231273; IDA PMID:35658032; IEA; 1 more | located in, IDA PMID:33886552
- Cnga4 (cyclic nucleotide gated channel alpha 4): located in, IDA PMID:16980309; ISO; IEA
- Cngb1 (cyclic nucleotide gated channel beta 1): located in, IDA PMID:16980309; ISO
- Gpr161 (G protein-coupled receptor 161): is active in, IDA PMID:23332756; IDA PMID:27357676; IMP PMID:30914320; IMP PMID:34346313; 3 more | located in, IEA
- Grk2 (G protein-coupled receptor kinase 2): is active in, IEA; ISO
- Ptch1 (patched 1): is active in, IDA PMID:17641202; IDA PMID:30819883

Identifier: GO:0098804
Parent terms: is a ciliary membrane; part of non-motile cilium
